# BOUDIN-MORTIER SYNDROME

Organism: Rattus norvegicus
Source: Rat Genome Database disease ontology annotations
Evidence codes: ISO sequence orthology

This is a disease characterized by tall stature, arachnodactyly, disproportionately elongated great toes, and multiple extra epiphyses.

Genes annotated directly (1):
- Npr3 (natriuretic peptide receptor 3): ISO from OMIM; ISO from ClinVar PMID:25741868

Identifier: DOID:9002060
Synonyms: BOMOS; NPR3-RELATED CONDITION; TALL STATURE AND LONG DIGITS WITH EXTRA EPIPHYSES
Parent terms: is a bone development disease; is a Arachnodactyly
